Organism: Homo sapiens
Source: Harmonizome dataset GO Molecular Function Annotations 2015
Set type: molecular function

Genes (110):
ABL1, ABL2, ACTN1, ACTN2, ACTN4, ACTR2, ACTR3, ADD1, ADD2, ADSS1, AIF1, AIF1L, AJUBA, ANTXR1, ARPC1A, ARPC1B, ARPC2, ARPC3, ARPC5, BLOC1S6, CAPZB, CORO1A, CORO1B, CORO1C, CORO2A,
CORO2B, CORO6, CTNNA1, CTNNA2, CTNNA3, CTNNAL1, CYFIP1, DBNL, EGFR, ERMN, ESPN, EZR, FLNA, FLNC, FMNL1, FSCN1, FSCN2, FSCN3, GAS7, IQGAP2, ITPRID2, KLHL17, LASP1, LCP1, LIMA1,
LRPPRC, MACF1, MAP1S, MARCKS, MICALL2, MTSS1, MYH10, MYH11, MYH14, MYH3, MYH8, MYH9, MYL4, MYO10, MYO16, MYO18A, MYO1B, MYO1D, MYO1E, MYO3A, MYO6, MYO7A, MYO9B, NEBL, NEXN,
PANX1, PICK1, PKNOX2, PLS1, PPP1R9A, RCSD1, SCIN, SHROOM1, SHROOM2, SHROOM3, SHROOM4, SLC6A4, SPTA1, SPTB, SVIL, SYNE1, SYNE2, SYNE3, TAGLN, TAGLN2, TAGLN3, TLN1, TLN2, TMEM201, TMOD1,
TMOD4, TNNC1, TRIOBP, TRPV4, TTN, TULP1, USH1C, UXT, VIL1, VPS16

Gene list: actin filament binding
Interacting selectively and non-covalently with an actin filament, also known as F-actin, a helical filamentous polymer of globular G-actin subunits. (Gene Ontology, GO_0051015)
Link: http://amigo.geneontology.org/amigo/term/GO:0051015
